ciliary membrane
Homo sapiens, Harmonizome dataset COMPARTMENTS Curated Protein Localization Evidence Scores

The portion of the plasma membrane surrounding a cilium. (Gene Ontology, GO_0060170)

Set type: cellular component
Association: protein-cellular component associations by integrating evidence from manual literature curation
Measurement: association by literature curation

Genes (51):
BBS1, BBS9, TMEM67, BBS7, ARL6, SCNN1A, UMOD, TTC8, BBS2, TMEM231, SEPTIN2, ARL13B, BBS4, TMEM17, SHANK2, RHO, SHANK3, CASK, GNAT1, SSTR3, CLTB, SMO, TSPEAR, EPS15, GNB1,
SPTBN5, GUCA1C, GUCA1B, OPN1SW, ABCA4, GRK1, NAPEPLD, OPN1MW, PROM1, GUCA1A, PDE6G, DHRS3, GUCY2D, GUCY2F, GNGT1, OPN1LW, OPN1MW2, GNAT2, PDE6B, PDE6A, CNGA3, CNGA1, PHLPP2, ROM1, CDHR1,
PRPH
